primitive heart tube cardiac muscle
Mus musculus, Alliance of Genome Resources curated wild-type expression

Identifier: EMAPA:16211
Parent terms: part of primitive heart tube; part of cardiac muscle tissue
Aspect: anatomical structure

Genes expressed here (12):
- Arid3b (AT-rich interaction domain 3B): (TS12, RNA in situ) PMID:25336743
- Crebbp (CREB binding protein): (TS12, immunohistochemistry) PMID:19272189
- Ep300 (E1A binding protein p300): (TS12, immunohistochemistry) PMID:19272189
- Hand1 (heart and neural crest derivatives expressed 1): (TS12, RNA in situ) PMID:9576835
- Hopx (HOP homeobox): (TS12, RNA in situ) PMID:12297045
- Meox2 (mesenchyme homeobox 2): (TS12, immunohistochemistry) PMID:9118475
- Popdc2 (popeye domain containing 2): (TS12, RNA in situ) PMID:10882522
- Slc8a1 (solute carrier family 8 (sodium/calcium exchanger), member 1): (TS12, RNA in situ) PMID:10525196
- Tbx20 (T-box 20): (TS12, RNA in situ) PMID:14550786
- Tbx5 (T-box 5): (TS12, RNA in situ) PMID:10373308
- Tgfb2 (transforming growth factor, beta 2): (TS12, RNA in situ) PMID:7687212
- Tnnt2 (troponin T2, cardiac): (TS12, RNA in situ) PMID:11331973
